Organism: Homo sapiens
Source: miEAA, NPInter mature

microRNAs (1):
- hsa-miR-186-3p

microRNA set: SERPINA12
